GO term: urea cycle
Species: Sus scrofa
Database: Gene Ontology annotations
Description: The sequence of reactions by which arginine is synthesized from ornithine, then cleaved to yield urea and regenerate ornithine. The overall reaction equation is NH3 + CO2 + aspartate + 3 ATP + 2 H2O = urea + fumarate + 2 ADP + 2 phosphate + AMP + diphosphate.
Identifier: GO:0000050
Synonyms: ornithine cycle; urea biosynthesis; urea biosynthetic process
Parent terms: is a biosynthetic process; is a urea metabolic process
Aspect: biological process
Evidence codes: IBA biological aspect of ancestor; IEA electronic annotation; ISS sequence or structural similarity

Genes annotated directly (7):
- ARG2 (arginase 2): involved in, IBA; IEA
- OTC (ornithine transcarbamylase): involved in, IEA
- FH (fumarate hydratase): acts upstream of, ISS | involved in, IEA
- ASS1 (argininosuccinate synthase 1): involved in, IBA; IEA
- NAGS (N-acetylglutamate synthase): involved in, IEA
- ASL (argininosuccinate lyase): involved in, IEA
- ARG1 (arginase 1): involved in, IBA; IEA
